Organism: Homo sapiens
Source: Harmonizome dataset Pathway Commons Protein-Protein Interactions
Set type: interacting protein
Association: protein-protein associations from low-throughput or high-throughput protein-protein interaction data
Measurement: association by data aggregation

Genes (46):
- ARNT2 (aryl hydrocarbon receptor nuclear translocator 2)
- ATPAF2 (ATP synthase mitochondrial F1 complex assembly factor 2)
- BCL2L1 (BCL2 like 1)
- CDKN2D (cyclin dependent kinase inhibitor 2D)
- CHD3 (chromodomain helicase DNA binding protein 3)
- CHD4 (chromodomain helicase DNA binding protein 4)
- CRBN (cereblon)
- CTBP1 (C-terminal binding protein 1)
- DGCR6 (DiGeorge syndrome critical region gene 6)
- DOK2 (docking protein 2)
- FOXP3 (forkhead box P3)
- GAB2 (GRB2 associated binding protein 2)
- GRB2 (growth factor receptor bound protein 2)
- HDAC1 (histone deacetylase 1)
- HDAC2 (histone deacetylase 2)
- HDAC4 (histone deacetylase 4)
- HDAC5 (histone deacetylase 5)
- HDAC7 (histone deacetylase 7)
- HRAS (HRas proto-oncogene, GTPase)
- IKZF1 (IKAROS family zinc finger 1)
- IKZF2 (IKAROS family zinc finger 2)
- IKZF4 (IKAROS family zinc finger 4)
- IKZF5 (IKAROS family zinc finger 5)
- IL2 (interleukin 2)
- IL2RA (interleukin 2 receptor subunit alpha)
- IL2RB (interleukin 2 receptor subunit beta)
- IL2RG (interleukin 2 receptor subunit gamma)
- JAK1 (Janus kinase 1)
- JAK3 (Janus kinase 3)
- LCK (LCK proto-oncogene, Src family tyrosine kinase)
- LDOC1 (LDOC1 regulator of NFKB signaling)
- MAGOHB (mago homolog B, exon junction complex subunit)
- NOTCH1 (notch receptor 1)
- PRKAB2 (protein kinase AMP-activated non-catalytic subunit beta 2)
- RASA1 (RAS p21 protein activator 1)
- RBBP8 (RB binding protein 8, endonuclease)
- RCOR3 (REST corepressor 3)
- SHC1 (SHC adaptor protein 1)
- SIN3A (SIN3 transcription regulator family member A)
- SIN3B (SIN3 transcription regulator family member B)
- SOCS3 (suppressor of cytokine signaling 3)
- SOS1 (SOS Ras/Rac guanine nucleotide exchange factor 1)
- TCAF1 (TRPM8 channel associated factor 1)
- TEKT4 (tektin 4)
- UBC (ubiquitin C)
- UBE2I (ubiquitin conjugating enzyme E2 I)

Set: IKZF3
IKAROS family zinc finger 3 (Aiolos). This gene encodes a member of the Ikaros family of zinc-finger proteins. Three members of this protein family (Ikaros, Aiolos and Helios) are hematopoietic-specific transcription factors involved in the regulation of lymphocyte development. This gene product is a transcription factor that is important in the regulation of B lymphocyte proliferation and differentiation. Both Ikaros and Aiolos can participate in chromatin remodeling. Regulation of gene expression in B lymphocytes by Aiolos is complex as it appears to require the sequential formation of Ikaros homodimers, Ikaros/Aiolos heterodimers, and Aiolos homodimers. Several alternative transcripts encoding different isoforms have been described, as well as some non-protein coding variants. [provided by RefSeq, Apr 2012] (NCBI Entrez Gene Database, 22806)
Link: http://www.ncbi.nlm.nih.gov/gene/22806
